# ZNF219 (zinc finger protein 219)

Organism: Homo sapiens
Source: ChEA3 tissue library, liver
Content: genes co-expressed with the factor in samples of this tissue

Co-expressed genes (300):
CEP131, SCRIB, CAPN15, HSF1, MROH1, EEF1D, EHMT2, SIX5, BTBD2, UCKL1, SACK1H, E4F1, PPP1R16A, CPSF1, RNPEPL1, FAM222A, GPAA1, NECAB3, GLI4, ZNF282, BOP1, PPP1R37, POLRMT, SLC4A2, ANO8,
ZNF787, INTS1, ABCD1, TJAP1, TONSL, DDX54, FBXL6, SLC12A9, GPS1, BAG6, ZFP41, VARS1, BRAT1, TIGD5, RECQL4, IRF2BP1, ALDH16A1, AP5Z1, TMEM201, MAP3K11, LZTR1, CLCN7, RNF31, ZNF865, CENPB,
VPS51, LMF2, MED16, ZNF205, ZFTRAF1, ATP13A1, HDAC10, PUF60, AMDHD2, RTEL1, AJM1, FGFR4, DUS1L, OPLAH, NFKBIL1, RP11-514P8.6, PLOD3, TSNARE1, FAAP100, DHX34, LRP3, NCKIPSD, MAP3K10, ZBTB7B, ASB16,
GAA, HIP1R, TMUB1, CARD10, RBM42, RBCK1, HDAC5, FOXP4, CBX8, FBRSL1, PTPN23, DVL1, SOX12, CAPN10, FASTK, CTBP1, ESS2, DNAAF5, IDUA, TRMT61A, RNF208, PACS2, RPTOR, ZNF696, IPO4,
TRIM47, GAK, TELO2, ZSWIM9, EPN1, SHARPIN, ENTREP3, BICRA, PKN1, MED24, ZNF316, LZTS2, ZNF335, CSNK1G2, MARK4, TNRC18, TLE5, CACTIN, TMEM259, NR2F6, MBD3, HS1BP3, BRF1, MAP2K7, WIZ,
RP11-1212A22.1, MTA1, ZNF628, ADCK5, UNK, RANGAP1, RNF126, LRRC14, SETD1A, ZNF444, NCKAP5L, INO80B, LRRC45, RP11-958N24.1, FGFRL1, TRABD, ZNF777, CRTC1, SCAF1, NCLN, RALY, BICDL1, ZNF579, THEM6, FBXW4,
STX10, APBA3, CABIN1, FGFR3, RPL28, ESRRA, KIFC2, SBF1, CCHCR1, SH3BP5L, DHX16, CHST13, RHPN1, MIB2, DHX30, FBXW5, WDR13, CTB-50L17.10, ABCB8, CC2D1A, PCED1A, RTN4R, ARHGDIA, WDR24, HSPB1,
ZNF768, PIAS4, XAB2, ZNF517, AP1B1, LONP1, ZMIZ2, HGH1, ZDHHC8, ZNF512B, TEPSIN, ZNF598, TBL3, MAZ, RPL8, TMEM94, SLC19A1, CDC42EP4, STRN4, ARHGAP39, RABEP2, CUL9, RNF44, TRAF7, ZC3H3,
PFKL, GSDMD, ABCC10, CORO1B, PPP1R12C, SAMD10, PYGO2, SART1, CLN6, ZNF503, SLC38A10, U2AF2, REPIN1, CDC42EP1, TAF6, PAK4, PRPF6, KRABD3, TAOK2, LEMD2, SLC16A8, ZBTB45, PCNX3, ZNF467, LTBP3,
EXOC3, PGBD5, GMEB2, RING1, GHDC, SGTA, ZNF672, ERF, MAPK8IP2, EIF3G, PCBP4, PATZ1, GGA1, DDRGK1, RPAP1, FRS3, GTPBP6, KCNJ11, DDX41, ATF6B, MZT2B, EGLN2, TRAF2, SMPD4, FLYWCH1,
ZNF707, TSC2, RPS10, TYSND1, NOXA1, ABHD8, CASKIN2, AXIN1, OGFR, QARS, CROCC, DGCR2, WDR90, PPP2R3B, ABHD16B, ATXN2L, VPS28, TRIM28, AL589743.1, RAP2CP1, ZBTB12, TRMT1, USP19, TRMT2A, CXXC1,
C1orf35, HSD17B1, SSBP4, DDX49, CCDC71, ZNF76, ITPK1, SLC25A6, MEN1, PPP1R35, MZT2A, SOX13, OBSL1, PKD1P1, LRRC26, PITPNM1, GRAMD1A, RHOT2, ZNF687, TEDC2, NRBP2, GIGYF1, RPLP1, RFX1, RPS16
